Organism: Danio rerio
Source: Alliance of Genome Resources disease annotations
Evidence codes: IEA electronic annotation

Associated genes (2):
- glis2a (GLIS family zinc finger 2a): implicated via orthology, IEA based on GLIS2 (Hsa), Glis2 (Mmu)
- glis2b (GLIS family zinc finger 2b): implicated via orthology, IEA based on GLIS2 (Hsa), Glis2 (Mmu)

Disease: nephronophthisis 7
A nephronophthisis that has material basis in homozygous mutation in the GLIS2 gene on chromosome 16p13.
Identifier: DOID:0111116
Synonyms: NPHP7
Parent terms: is a nephronophthisis
